pentosuria
Homo sapiens, Alliance of Genome Resources disease annotations

An amino acid metabolic disorder characterized by excretion of excess pentose L-xylulose (1-4 g/day) in the urine that has material basis in homozygous or compound heterozygous mutation in DCXR on 17q25.3.

Identifier: DOID:0111258
Synonyms: essential pentosuria; L-Xylulose reductase deficiency; L-Xylulosuria; PNTSU; xylitol dehydrogenase deficiency
Parent terms: is a autosomal recessive disease; is a carbohydrate metabolic disorder; is a amino acid metabolic disorder
Evidence codes: IAGP association of genotype and phenotype

Associated genes (1):
- DCXR (dicarbonyl and L-xylulose reductase): implicated, IAGP
